Organism: Homo sapiens
Source: Harmonizome dataset ENCODE Transcription Factor Binding Site Profiles
Set type: transcription factor binding site profile
Association: gene-transcription factor binding site profile associations by binding of transcription factor near transcription start site of gene in cell line
Measurement: transcription factor DNA-binding by ChIP-seq

Genes (2165):
IGLON5 GRIA4 EYA4 RUNDC3B NKIRAS1 DEFB132 GNAL DBNDD2 TECTA SH3GL2 PHYHIP H2AC2P OR10G3 MATK FAM216B PGC FA2H NOS3 GABRA2 TACR3 BMP10 ROBO2 ARL5C SALL1 GPR37
MAP3K19 CLDN5 TC2N GMPR2 ASAH2 RNF43 MSMB ARID3B HEATR3 ST8SIA3 TAAR2 HR PRR15L REXO2 PKDREJ PRIMA1 CRHBP BMPR1B SGCA NCCRP1 PRKCZ MYO15B OLFM2 DYDC2 KLF1
DOC2B MAB21L1 OR2A14 GRIK2 RTCA LMTK1 ENPP6 LY6S-AS1 HECA CDC37 BRS3 NEUROD1 PCDHAC2 JHY SULT2A1 CPZ ATP5PF PHTF2 RTN2 CLUHP3 SH2D3A FAAH IGSF10 PRM2 CELSR1
GIPR SLAIN1 GSTA7P FOLR2 KRTAP5-10 ANKRD36BP2 MYZAP CX3CR1 CXCL6 ATP12A MACROD2 JPH1 MIR20B SNX10 LOC653486 B3GNT3 LRP1B C8orf34 HTRA3 LONRF2 MIR663A SLC6A6 GAP43 HDHD5 PCDHGA5
GREM1 LHFPL3 IFNA7 CD177 MTLN MTMR7 KRT222 NEUROG2 GRIN1 ATP7B DISP2 CACNA2D3 CALR NFKBIB CLEC4GP1 MYO18B RAB38 MIR4320 OR8D2 KLF8 KCNC4 NR1D2 ALX1 GPR37L1 CMTM4
STK3 PRPF31 BTN1A1 HFM1 BOD1L2 BLOC1S5 CNTN2 GFRA3 SYNGR3 MIR19B2 SLC27A6 PRKCB NRIP3 NHERF2 MMP16 MYH9 STEAP4 SHISA7 FLRT2 LOC154872 HDAC5 ITGA2 CEP192 PRSS57 NUP210
ITGA4 EQTN RLN3 LOC341056 NKX6-2 ZBED8L CTSV NBPF7P STK33 SLC10A6 ISL1 SYN1 SNX20 SEC14L4 LOC100190940 CGREF1 LYPD2 ACTA1 ADGRA1 LCE6A MAPKAPK2 C6orf58 CASKIN1 GDAP1L1 SCIN
PLEK PDE1C PLAAT1 FAM41C LRRN3 AXL HBE1 MIOX ARHGAP44 CXCL1 NTN1 ADGRG5 LOC284578 SORBS2 NTM KDF1 RDH13 NHERF4 CCKAR MARF1 SHC2 ENTREP2 OTOP1 SERHL2 ADRB1
MIR4717 OR6C70 LOC100271832 PRND MMRN1 NXPE4 ABCA5 MLXIPL SLC24A4 NLGN4X SERPINI1 SPATA6L SHC3 B4GALNT4 SHISA3 HERPUD1 GJB1 CAMK2N2 FERD3L DSCAM EIF4E1B ALG11 COP1 LOC400620 FLJ22184
KRTAP12-1 TLCD3B MIR3194 ADH7 DNAH3 BMAL1 FBXO27 NEDD8-MDP1 RPL15 AKAP8 MUC6 KLK4 GAS7 HAPLN3 EPN3 PTPRT LRFN5 MT3 ANXA3 AGAP7P GABRQ IQGAP1 PANX3 CD3G ADGB
GSX1 SDK2 CHST8 HTR3B SNTG2 OR52K1 GLB1L2 CACNA2D2 GFRA4 HERC6 CNN1 CLDN2 MIR320B1 CHST6 MIR203B KCTD8 MIR4794 MOS PNMT TACSTD2 CFAP74 GATA5 LRRC43 HMX1 SGCZ
SYT4 RAB37 GYG2P1 OR5B17 IL9 ELANE SLCO2A1 SOX2 ERICH6B LMTK3 KIF17 CDH1 FSIP2 PCDH20 ERVMER34-1 PTHLH ACTL6B PTGES PPP1R36 LOC100289511 CLDN18 KCNK9 MRAP2 FLJ13224 EPB41
EMILIN2 LTN1 BAMBI EPHX4 LOC283731 KIF4B PRRT4 CHCHD7 IFNA5 ASB13 HMGB3P1 MAGI2-AS3 PTPN21 KCNQ1DN DNAH11 CYP3A5 RBP7 PRPH BTG1 CTTNBP2 CACNA1A KCND3 RIT2 SEC14L3 CHL1
GRPR LOC284788 SHISA8 GFAP NACA2 MATN3 MAN1A1 ABCD2 GARIN3 FHL1 KCNA3 ESAM DHDH LINC00207 RIMS4 CD14 POU3F3 BAIAP3 PJA2 MLNR CD8A GJC3 MIR202 TMEM272 RPP25
ADIPOQ MOB3B CRNN PGR KIF21B LLGL2 NPAS1 ITIH5 AHSP CYFIP2 PPP4R3B NCAM2 FAM78B COPA SPSB1 HTR1E GPC5 SYBU GNG8 DOCK8-AS1 KCNH7 LIPK NAA50 RETREG1 CLSTN3
KCTD1 C16orf96 RHOB CEP170B GALP SEPTIN3 NPFFR1 GALNTL6 MIR4526 TBXT NIBAN1 DPT PRDM6 PF4V1 TEKT2 LOC100288748 LOC100132215 CD164L2 RESP18 MYOCD SMOC2 LOC100129620 DAB1 ERMN SLC16A8
NEIL1 SPARC PLEKHB1 MIR449C ATP1B2 SYT9 GPR31 POU6F2 GSC2 SERPINB2 AMBP CERKL NDFIP2 DKK3 RIPPLY3 DRC7 LRRN4 OR1I1 CFAP92 OR4D2 ADRA2B FMN2 IGFBPL1 HBA2 CACNA1C
ALDH18A1 PSMA1 DUOXA2 DDIT4 LINC00473 SYNE2 ALOX5 KRTAP10-6 MIR4681 MYOZ3 OPRK1 ADAP2 HTR1B RIC3 OR6X1 AP2M1 COMT CDC27 H3C8 RPRM SOX3 SPOCK2 KANK4 MAK APP
STRBP CFAP61 EVI5 SLIT2 AADACL2 IGSF21 PRTN3 CLEC12B CELSR2 NALF2 DAPK2 TSPOAP1 RGP1 BSPRY BTG2 C4orf36 GRIN3B RAB11FIP4 ISM1 LINC01551 NKX2-3 ADCY2 DMRT1 H3-3B CALCA
SBSN S1PR5 ERI1 C11orf87 CRIP3 HAS3 MYO5C CLPSL2 GSG1L ADGRB2 TCEAL2 STXBP2 NOS1AP CHRNB2 HLA-H LHFPL4 HCK PJVK FBXL8 CACFD1 RBM11 PDPN KCNK6 PANX2 ADM
DAOA-AS1 PTCRA TMEM121B RPL37 BHMT HS3ST1 MIR4281 MIR1471 ITPRIPL1 PRTG IRX6 GGT6 EBI3 CSMD2 ITGA11 GSTM3 OR2K2 ASPNAT SLC4A11 KDELR1 MIR4518 DPYSL2 GNG13 ASPDH CXADR
IL17A FAM13B FMO5 GRIN3A NLGN1 HOXC12 KCNB2 BTF3P11 FBXL12 GAPVD1 CES5A CROCC GABRA5 STK17B GNAT3 CDRT4 PCP4 JUN LRATD2 LYRM9 NELL1 SDF2 FBN3 SIAH3 KRTAP5-2
PIP5K1B GRIN2A COL4A5 DOCK3 ONECUT2 HDAC9 RNASE1 CDCP1 BASP1 SPOCK3 GAS2 IFITM1 RASL10A C1orf87 DGKK HBM SPRR2G PZP C2CD4C C1QTNF5 NPBWR1 KRT72 DNAJB3P RBPMS CSMD3
SNX31 ARHGEF16 CES1P1 NOS1 ENPP3 LOC729966 MIR4787 ALK OR9I1 CSMD1 PDGFRA ACVR1B CD79A TACC1 SEMA3A ECE1 GAD2 SLC4A9 CYP1A2 MEOX1 GRM6 MIR4322 KRT77 KLHL32 ARPP21
MAPKAPK3 NRK SLIT1 PTK2B SLITRK3 PKP2 C5AR1 PAPOLB SULT2B1 NEO1 DDX25 OTOP2 CXCR1 MIR3150A MYRF LRRC25 KCNA4 KIF19 BHLHE22 MCRS1 NDST3 ASIC4 ANO3 POLR3D FABP2
ERCC4 KCND2 AMELY SLC35F1 ADAMTS3 NAALAD2 OR2B11 RTL10 KRTAP10-2 RASL12 KCNS2 CXCR2P1 DPYSL3 GHSR BCL2L14 PGM2 B4GALNT2 DLX4 CRABP2 SEPTIN4 PCDH10 FOXI3 NOTUM C1orf115 SLC6A3
AGTPBP1 CARMIL2 GCK CLEC2A KCNG1 KLHL23 OR52N5 NXPH1 NKPD1 KRTAP12-2 ABCB4 MAST3 IRS4 PPM1J CPXM2 LOC731424 MPPED1 RS1 SERTAD4-AS1 HNF1B PPP1R12B PLLP KCNN2 SCGB3A2 HTRA2
FAM110D SFMBT1 BORCS8-MEF2B MIR2052 NOL4 SINHCAF PTPRR HS3ST4 GADD45B RGS7BP NHSL2 SIKE1 PLIN5 SHC4 GALNT8 ANO1 GRB14 PTTG1IP ETNPPL PRKG1 RIPK4 NME5 GMNC EGFL7 FBXL21P
GALNT12 MIR4420 C12orf42 RALB RGS14 INSM2 MYL7 IFNW1 KRTAP10-4 NPAS3 ADAM33 HECW2 CTNND2 NACA4P ABHD12B AHCY OR51G2 ADGRG2 PAQR6 CEACAM6 NOVA2 MIR18B LRRC3B RAB39A KCNC3
PEX5L AQP5 GALR1 KLHL34 CALB2 PI15 FABP7 PSMD3 GRB7 LHX5 FSCN2 GPR83 MTUS1 AKR1B10 SH3BGR ATRNL1 GPC4 CACHD1 ADAMTS16 SYT17 NAP1L2 NFE2 EZH1 DOK5 SLC1A1
FUT5 PELI2 STK17A HAP1 CHST11 SCGB2A2 RPS6KA2 POU4F3 ENPP4 RSPO2 RNF186 ACHE CFAP161 MAGI2 MIR4262 ANTXR1 GBA2 CLEC2L BGN GRIN2C SLC28A1 CNKSR2 CYP4X1 SEMG1 IGDCC4
DDIT4L ARHGAP5 CPNE5 SIRT6 HERPUD2 HPSE NALF1 KCNJ12 FLT3 FUT2 KRT82 TAFA5 CYP2S1 PENK EXD1 HPGD SERTAD4 MIR1324 PRRG3 MYH7 SLCO5A1 TAAR8 MED12L CLXN SCNN1G
MYRIP DPYSL4 BTBD1 FOXB1 APOL5 NEDD8 ICOS MCHR2 GLDC FGFR3 BPIFC DRD4 CD72 CALY HMGCLL1 RIMS1 OLIG3 KIAA1217 ANKS1B MIR551A EGR3 PLEKHF2 ADAM8 PNMA2 JUP
CMTM2 BASP1-AS1 EIF4A2 CXCL11 PDE4B C16orf82 PPFIA2 HS3ST2 MIR147B EPB41L1 SMIM10L2B MIR4634 PROKR2 ENPP5 CCSER1 DOC2GP LINC00200 PRRG4 PDK3 PRSS33 ADAMTS19 HTR7 PIEZO2 NLRC4 SLC26A3
HES7 MAP7D2 CEP152 GJD4 RPS14 RMST DLGAP1 RAB29 LOC339529 SEZ6 EOMES HBBP1 FBP2 ROCK1P1 DOC2A GABRB3 PTGS2 MGC2889 KIF25 SNORD2 NKD2 SCGB1C1 STAT4 MIR1258 PPIL1
CLK3 ACACB CRX KSR2 AJAP1 CERS4 MOGAT3 ATP6V1A CIMAP1B PDE4DIP SCGB1D1 SNX12 MCL1 RBP4 PPFIA3 MIR3119-1 PAX7 SRP54 KCNE2 FLJ41941 KCNN1 HVCN1 PATE4 NMU BRINP3
OTOP3 MCF2L2 GPR4 MXRA5 PRSS3 SRY CAMK2B EEF1E1-BLOC1S5 MIR3119-2 PARD6B EMID1 LRAT PTGER3 NCSTN LOC151174 BCO2 SNX16 LOC643387 ERP44 CELF4 SOWAHB PIK3C2G ACR STMN2 FLJ43879
MIR4515 SLC44A5 SALL4 MIR548A1 CEBPA CELF6 HSPA2 GRHL3 MIR4493 ATCAY RASSF6 CCDC170 TNFRSF10A-DT MIR200B SH3RF2 HJV SALL2 ADAMTS9 F11 PSAPL1 SLFN14 HHIP ACAN MIR2276 CYP2F1
NPBWR2 GPC3 CXXC4 GJB2 SMTNL1 ADGRB3 IL25 SNORA11C HEPACAM2 SNTG1 PDE6C CHN1 GDF7 CAPSL MMP25 DSC2 R3HDML LMNTD1 ADCY5 OBSCN IQGAP2 CIZ1 ARRDC1 CA13 PGA3
CDH3 FBXO40 EGFEM1P FAM149A MIR4491 NKAPP1 COXFA4L3 EREG KRTAP5-1 ATP2C1 LHX1 GLB1L3 CEACAM16 PSMA8 NYX FRAS1 CDH6 L3MBTL4 ITLN2 FRZB CACNG8 RPTN SLC9A4 RNF180 STXBP1
NACAD ERICH4 SCNN1B DMRTA2 INPP5J OR51B2 CLDN1 PTTG2 KLHL33 CECR2 AVPR1B MPEG1 PERM1 GRWD1 KRTAP5-3 PCARE JAKMIP2 MIR320A APOB PCDH8 PLPBP STX6 CDRT7 PIWIL3 PPM1L
ATP9A KCNIP4 RBPMS2 SHISAL2A FOXI2 MARCHF11 ARMC3 NPW N4BP3 L3MBTL1 HHEX CLEC14A COL5A3 NEMF KCNK5 TMEM132E-DT LAMA1 ACP5 HES5 RASGRP2 KCNK16 LMAN1 MEIS3 HOXB9 ATP2B2
GBP4 DPP8 CNDP1 FAM110C ARHGEF3 DUSP9 MIR4314 SRRM4 SHANK3 NAPA SMIM24 GALNT10 SYCP2L MYLK4 BEX5 NDUFAB1 AUP1 PRM1 MIR4764 GJD2 DMRTA1 ADAM30 NBPF1 SNCA SLC35G2
CHI3L2 SRSF5 NDST4 HSP90AA1 CD70 SORCS1 MIR4522 GABRB1 PLPPR2 CCR7 DDHD1 SLC17A3 C7 RETN SP8 CFAP91 MUC13 RIPOR3 PIK3R5 ELOVL2 SAFB KRT37 PDIA2 FCRL3 MEOX2
PLXDC2 RHOV ABO COL25A1 MANSC1 MN1 LOC392232 CNBD2 ANOS1 ETNK1 MYO1F SPRED1 IRF6 ERN2 DNAJC24 HNRNPH1 PTPN13 CCDC178 LINC01549 FFAR2 ANTXRL CDS1 KLC3 SLC5A5 IFNA14
PIANP C1orf94 LINC00304 SERTM2 AP5Z1 GPR55 SERPING1 KRT24 ENTPD3 CRYGD SCN2B MUC5B PRR35 RPL36 RGS6 PHOSPHO1 GCM2 MIR604 CDHR1 CCDC73 CHMP4C COX6B2 EIF4E2 CAMK4 ARPC1A
MYO5A MYOC CDX4 SLC67A2 LINC01618 FAM138D GYS2 ASPG GALNT13 DMBT1 SASH3 NWD2 AKR1B15 ATP6V1C2 NXN CDC42EP3 DNAI2 KRTAP9-3 MX2 RIPPLY2 SYT12 HCRTR2 ISL2 LOC574538 GPR149
LINC01553 LSR SLC2A9 INVS FREM2 PTGER2 ADRA1A KRT38 DERL1 MIR4783 PDE3B SPAG6 COL4A3 DRD1 B3GNT7 LRRC38 CLDN11 PIK3AP1 ESYT3 RPL31P11 DLK1 COLEC12 MNX1 PLEKHG7 KDR
RDH10 BIK CHAD KCNH8 SLC17A6 OCA2 CR1L CRYBB2 PNLIP FAM169BP EDA RSPO4 SCAMP2 C1QL3 ARHGAP9 CHST9 GPR88 ST6GAL2 FGF12 SVIL PAPLN IRGM RFPL1 LRRK2 MBP
ARVCF LGMN CBLN2 NECAB2 GAREM2 PCYT1B POMP MIR1253 CMTM8 ARHGAP20 ACTN3 GRK1 C6orf141 ADGRV1 LOC728739 MICU3 CAND2 KISS1R EXOC3L2 CABP1 C19orf73 SERPINA4 CA3 MIR3945 C2CD4A
CBX7 ARK2C DNAAF3 ADAMTS5 MALL CCDC110 CKM MMP24 MIR4488 PCP4L1 CNTNAP1 CRYGA PURG CACNB2 CD74 CD36 MDGA2 KLHL29 H2BW2 PTGDR SCML4 IGDCC3 LOC286359 LKAAEAR1 SLCO4C1
KCNJ8 PDCD10 LCNL1 SSTR5 H4C7 KCNH6 ASRGL1 FCGR2A SIGLEC7 MIR1-1HG TBX2 ABLIM2 IL27RA DYDC1 RDH16 MIR623 LOC100133286 NPAS4 CLSTN2 OR4D1 TBC1D8B ARB2BP EEF1E1 SKOR1 EPHA5
MLLT10P1 IGFBP2 SSTR1 SLFN11 BICDL2 IFITM5 CITED4 ST6GALNAC2 KCNV1 H2BC10 RASGRF2 RARRES2 MNAT1 BLOC1S5-TXNDC5 KIF26A GNG4 ARHGAP1 FGF4 NTN4 SLC22A31 KIAA1328 RAI2 SBK1 CDH8 TBATA
STK32A HERC5 FAM131B TAS2R40 HCN2 EGR2 RPL38 GPR162 CTNNA3 SHISA2 CHDH NIPSNAP3A ADAM5 NR1H2 COL26A1 UQCC4 C3 DNER PNMA3 KCNA5 SLC5A1 MOGAT1 CGNL1 CISH SLC2A14
NEUROD2 FAM47E-STBD1 CACNA1D C2orf72 GRM2 ADAM11 MACF1 RBCK1 CRYBG1 OR8B4 MST1P2 GPR158 OR5B2 TBPL2 CRB3 TBC1D29P GRM1 CADM4 PLS3 RBPJL FBXO21 STXBP5L PLPPR4 RERG FAM43B
SLC5A3 SOX1 LINC00479 PCSK1N JAM3 SLC17A1 MMP17 SPACA1 SLC45A3 FAM107B AP1M2 TAC1 ABCG4 MC3R MGAT3 PFN3 CACNA1B RHOD GOLGA7B MARCHF9 SPATA18 MIR3150B GREM2 COX7A2L LACTB2
MECOM KLK10 LRPAP1 GPR15 RPL32 CHRNA2 SLC60A1 SLC6A7 IRX1 SYN2 GUCY2D MIR3675 DUOX2 EPHB2 RPL7 MIR106A CCDC88C CFAP95 NEXMIF GRM3 APOL3 REST MIR4429 IL1B MIR4457
PLA2G3 GPRC5C TAFA2 ADGRL1 C1QL1 SRMS SULT1C2 PCDH17 SLC5A7 PTH2R GJA3 PET100 PLPP4 EDEM3 CECR7 PTCH1 IRF8 GRIN2D SV2C NPY2R SLC40A1 IQSEC2 COX4I2 NXNL1 MIR200A
MMD2 PPM1N CNTN5 GALNT16 CFTR FAM241B FNDC7 CHRNA7 RAB19 CLVS2 NOXO1 ATP1B1 MEGF8 NLRP6 CADPS KLHDC7B IL18RAP SLC29A2 RGS11 NPAS2 LCE1A EPO LINGO3 LRCH2 DBX2
AMER2 SLC14A1 CST9L ERICH5 CHRD LINC00092 MIR4795 SDS PHLDA3 CACNG7 CFAP221 RBM46 PLD5 RGS9BP SYCN CCDC126 CHRDL2 OR1L3 RASL11B HES3 MIR935 SLC9C2 HS6ST3 MEGF11 PCSK6
PLCXD1 COMP PLAGL1 SLITRK5 EDARADD ADAMTS20 CDH18 RNF207 FLJ44635 SRD5A2 MIR203A MATN4 LCA5L EWSR1 PRKCG SPINK2 TACR2 NDNF PPFIBP2 RFXANK PHACTR3 RAB3B PLVAP OCLN MRPS6
CD83 GRIK3 AQP4-AS1 PAK5 MAST1 PRKRA PCLO PODXL2 IL6R CLEC4E B4GALT6 HBA1 MAPK8IP2 CKB DHH RGCC ISM2 DNAJC6 SCN10A SLC16A11 FBLN5 GCOM1 NEDD1 HTR2A ASCL4
CYP2G1P PPP1R13B COL24A1 HSD11B2 KLHL35 RGS22 SPSB4 ACOX2 IL10RA SGSM1 LRRTM1 EVA1C CNTLN SLC34A1 DEGS2 SSTR2 DSP ST6GAL1 AZIN2 ADAP1 CNMD LUZP2 BMI1 PODN DPF1
GPR119 SLC35F4 RNF222 MIR3665 HTR1A PAK3 HUNK NKX1-2 CXCR4 SOWAHA NMRK2 FSTL4 KCNAB1 MAP3K1 DYNLT5 NFASC C1orf210 PCDHB6 CLPS ANGPT4 CYP7B1 SHISA6 FHAD1 ARL14 LOC100507391
MGC45800 EGLN1 TAAR6 COBL AQP4 NCMAP PEBP4 ALKBH4 GABRB2 FAM169A ACSL6 SAXO1 ATF7IP2 GABBR2 HNF4A STAP1 C1QTNF4 KIF26B ELOVL3 LEO1 SLC24A3 PLCL1 GRIN2B MKX ANKRD24
GRTP1 BCL6B MYBL2 REXO6P RAX2 SPTLC2 PIK3C2B BORCS8 ELOVL7 LOC100130673 PRM3 SCGB3A1 DSG2 SEZ6L2 ELAVL3 MCTP1 MGA HAPLN4 HBQ1 GPR143 CABP7 CFAP276 FOXJ1 ENTPD2 SLC15A1
PRRX1 CDC20B SNORD138 ADCYAP1 SLC22A23 STX1B ADAMTS1 LONRF3 SHISA9 FKBP4 SNAP91 FAM81A ADORA2A MSANTD4 LRRC4B IFNA2 CCNP SERTM1 NHS CCL16 SEMA3F HSD3BP4 EPHA7 SAFB2 NRCAM
BTBD9 CREG2 SDK1 DPY19L2P4 ADRA1D KMT2E LAMC3 ANKRD55 OTX1 COL2A1 TARBP1 RNF223 CTSH NDE1 APOE MFRP ELAPOR2 FLT1 BRINP1 KCNG3 SLX4 CNTN4 F2RL1 PDZRN4 NTS
SMPDL3B COL15A1 A4GALT C16orf89 TAAR5 MAOA CRKL FBP1 POU3F4 RASGEF1A MYO5B SETX CA14 CBS IQGAP3 MARK1 FREM3 EDNRA SEC24A RASGRF1 SUPT6H SEMA7A SP7 ALOX15 ALKAL1
GDAP2 DACH2 PRKY MPP2 MST1L MIR129-2 FSTL5 IL1R2 DYNC1H1 SLITRK2 AMN DOK6 CMA1 SDR16C5 PRR5 IL17RB CNGB1 NCKAP5 DIRAS2 FIMP1 ITPR2 GAB3 CPAMD8 ISLR2 RHBDD3
CPXM1 PRXL2A SLC2A8 KCNH4 MMP28 CA10 SLA SLC14A2 FRMD4B MINAR1 PRSS50 CFAP144 OR10V1 SLC12A8 NBEA STH KCNQ3 TCAM1P EPDR1 IL17C SLC44A3 PLXDC1 FPR3 ASGR2 AIFM3
FCGBP SLC35F3 FADS2 BMP8B FOSB RGL3 CST11 LOC494141 GINS3 KLF4 EEF2 DLX6 RUNDC3A LRWD1 LOC407835 MTSS1 FETUB KCNIP4-IT1 SACK1B LOC400958 GALNT14 PP12613 SCN1A KBTBD12 RAB3C
KLRG2 MYLIP PUS3 ACTN2 RNASE2CP LMNA AHSG CCDC198 ALDH5A1 CBLN1 INAVA GNB1L LHCGR SNORA7A GRID1 DLG3 IFNA16 CHP1 ESRP1 CYP27B1 KRT33A DSC3 FBXW12 NRG3 AMPH
SSH1 MUC15 DTNA ATOH8 LOC100507651 COL23A1 ELMO1 DCDC1 PCDHB18P MBIP AKT1S1 COL6A5 FBLN7 RAB39B ABCG2 SPZ1 TBC1D17 FCAMR MIR4500HG GEMIN7 EFNB3 LGR5 TCF23 LRRC18 COL4A4
KIAA0319 LACRT GUCY1A1 NODAL METTL22 EVI5L PHF21B DKK2 ANKRD29 S1PR2 OXGR1 NFE2L3 PDXK LINC00523 PRODH2 CDK5R2 HTR2C GCKR CYGB SLC2A12 GFRA2 DACH1 COL9A2 NPR1 COL9A3
MYH14 KRT19 B3GNT4 SLC25A6 SLCO4A1 MIR1181 RDH8 CNTN1 ST8SIA4 MIR7-3 SPHKAP FAM171A2 AKAP8L CRMA AQP8 ADCY8 FEZ1 IGFL1 KHK DGCR5 MB21D2 ARID3C FRMD3 NMBR GYG2
PREX2 P2RX2 PDGFD EPS8L1 SLC26A4 SLC18A2 IL7 BCORP1 PCDHGA2 DEUP1 LINC00511 MGAT4A PRDX2 EIF1AY B3GAT1 P2RY2 DRC12 PCSK2 IPO8 ARX GPR139 RNF125 ANKRD18DP ATG3 DNM3
AIPL1 GRIA3 FNBP1L CEACAM4 ID4 PLEKHD1 MAPK4 LRRC37A5P KRTAP12-4 DAB2IP RNASE6 SEC14L5 DYRK4 KCNK1 EPHB1 CNGA3 GLS2 PDGFB ATP1A3 ALOX12B NEBL LONRF1 CASP10 CCDC197 PLPPR5
PCDHAC1 HRH2 KIF12 ATAD3C PPP1R1B FZD3 LGI3 RBM20 SLC8A2 FAM43A PTPRD CASC15 SLC38A11 SNAP25 CLDN3 RBP5 SIRT2 MIR3142 GIMAP8 KLHL26 LYSMD3 SEZ6L NPDC1 HM13 PRNT
ERO1B IL17REL NPR3 CYRIA LINC00272 MLANA MIR4273 TDO2 SYK ASXL3 ANKRD27 CHRDL1 SKAP1 GABPA PLK5 EFCC1 LOC151475 SLC35A5 GREB1L GKN1 SARS1 MYCL SPATA13 MRFAP1L1 NRAD1
LYZL6 C1QL4 SV2B LOC100422737 PROP1 CAMSAP3 DCC KRT26 CADM1 RPRML GNG7 SNORD37 ACSS3 CA4 SALL3 SMTNL2 MAP3K9 KRTAP9-9 IL1RAPL2 FMO6P PALM3 MUC12 ORM1 CNFN LINC02817
RAVER2 HEATR9 PSMB6 CSTL1 INA FJX1 RYR2 LINC00208 GABRA4 HHATL NOTO LRRC10B SLC26A9 ARHGDIG ALS2CL AAA1 CA8 GALR3 NXPH3 APOBEC3A NPPB NLGN4Y CCDC166 NKAIN2 LAMP3
MYO10 KRT31 ARHGAP45 HMCN1 NOVA1 CARD14 CPNE8 SYNDIG1 GIPC3 MOGAT2 ALDH3A1 GALNT9 ACOT4 MPPED2 PTPRN2 CRISPLD1 NGB EPHA6 PKM ARHGAP5-AS1 APBA1 ELAPOR1 IL12RB2 CA9 MEIOC
STAC LRRN1 HHLA2 DCHS2 ADCYAP1R1 FGF10 HAAO OR1N2 MSI1 CD3D PLCXD3 SNCB PADI4 EFNA1 NID2 GRHL2 REM1 APC2 BARX2 PLPP3 EPB41L3 SEC11C MAP2 SHARPIN ACLY
FXYD3 MSX2P1 RASEF ICAM1 MIR484 ANO5 MAF1 FRG1 CCL28 LINC00112 LOC283038 SOST PDGFRL FGF20 MIR4252 SPON1 RAMP2 ALDH2 ALKAL2 PCSK1 RAB3IP C17orf67 TMEM277P CNOT4 MAL2
CHP2 OLFML1 COL4A6 PTPRO RALYL SLC38A3 OR10P1 PAQR5 RAB3D CXCL13 B3GAT2 CSHL1 SPATA3 MMP27 SNX32 SLC13A5 MIR4768 GARIN1B C1QA CCL22 DDX3X AKAIN1 CCDC39 PABPC3 BRSK2
GRID2 RASGEF1B KRT20 STOX1 FER1L6 MIR124-2 SLC5A8 NUP210P1 AMER3 CLEC4G PLAG1 PRLH ADM2 CYB5R2 CADPS2

Gene set: H3K27me3_skeletal muscle myoblast_hg19_1
